Organism: Mus musculus
Source: MSigDB 2026.2.Mm, GO biological process

Members (10):
Dmxl2 Tmem199 Vma21 Pip4p1 Tmem9 Aldob Tm9sf4 Ccdc115 Atp6v1b1 Dmxl1

Set: GOBP_PROTON_TRANSPORTING_V_TYPE_ATPASE_COMPLEX_ASSEMBLY
proton-transporting V-type ATPase complex assembly
Exact source: GO:0070070
